# Fever

Organism: Homo sapiens
Source: DisGeNET, curated associations
Class: Sign or Symptom

Associated genes (27):
- IL6 (interleukin 6): score 0.70; CTD; 3 papers
- IL1B (interleukin 1 beta): score 0.60; CTD; 5 papers
- PTGS2 (prostaglandin-endoperoxide synthase 2): score 0.59; CTD; 1 papers
- IL1RN (interleukin 1 receptor antagonist): score 0.56; CTD; 1 papers
- HTR1A (5-hydroxytryptamine receptor 1A): score 0.41; CTD; 1 papers
- STAT3 (signal transducer and activator of transcription 3): score 0.41; CTD; 1 papers
- IFNG (interferon gamma): score 0.40; CTD; 2 papers
- IL1A (interleukin 1 alpha): score 0.40; CTD; 1 papers
- TNF (tumor necrosis factor): score 0.40; CTD; 3 papers
- CSF3 (colony stimulating factor 3): score 0.38; CTD; 1 papers
- IL2 (interleukin 2): score 0.38; CTD; 1 papers
- MVK (mevalonate kinase): score 0.38; CTD; 1 papers
- CXCL8 (C-X-C motif chemokine ligand 8): score 0.37; CTD; 1 papers
- TNFRSF1A (TNF receptor superfamily member 1A): score 0.36; CTD; 1 papers
- HMGB1 (high mobility group box 1): score 0.34; CTD; 1 papers
- PTGES (prostaglandin E synthase): score 0.34; CTD; 1 papers
- POMC (proopiomelanocortin): score 0.33; CTD; 1 papers
- SOD2 (superoxide dismutase 2): score 0.32; CTD; 1 papers
- CRH (corticotropin releasing hormone): score 0.31; CTD; 1 papers
- HTR2A (5-hydroxytryptamine receptor 2A): score 0.31; CTD; 1 papers
- IFNA2 (interferon alpha 2): score 0.31; CTD; 2 papers
- PRL (prolactin): score 0.31; CTD; 1 papers
- CCK (cholecystokinin): score 0.30; CTD; 1 papers
- FSHB (follicle stimulating hormone subunit beta): score 0.30; CTD; 1 papers
- NOS1 (nitric oxide synthase 1): score 0.30; CTD; 1 papers
- TPH2 (tryptophan hydroxylase 2): score 0.30; CTD; 1 papers
- ASPG (asparaginase): score 0.30; CTD; 1 papers

UMLS: C0015967
